ajcc
Homo sapiens, Harmonizome dataset GeneRIF Biological Term Annotations

Set type: biological term
Association: gene-biological term associations from literature-supported statements describing functions of genes
Measurement: association by literature curation

Genes (7):
CTTN, CD163, IRS1, BRAF, FSCN1, WT1, TOP2A
